ZNF70 (zinc finger protein 70)
Homo sapiens, ChEA3 tissue library, breast

Content: genes co-expressed with the factor in samples of this tissue

Co-expressed genes (300):
TRIM72, ZNF506, PGBD4, PCDHB1, GPALPP1, ALG14, MIR9-1HG, ERCC4, CACNA1A, FBXO48, CCR4, TIMM50, SAG, CTD-2369P2.10, ZSWIM1, CA5A, PTGIR, SLC35E3, PCNX2, PAK3, ZNF383, RPS6KA5, ZNF527, SLC30A4, HNRNPA1P54,
ZNF578, MTHFD2P1, ZNF333, SFI1, CNR2, SUZ12P1, FBXL18, OPA3, CHST12, KIAA1210, ETFBKMT, MORN3, B3GALT1, ZKSCAN3, EFCAB11, BCDIN3D, C4orf36, GPLD1, CELF4, SCUBE1, RNASEH2B, CYB5R5, ZSCAN5A, ZNF793, LRRC37A,
MTO1, SLC7A14, WTIP, RP11-455G16.1, ZNF554, TRMT9B, YIPF4, COLEC12, EFR3B, ZNF268, MCF2L2, ZNF445, HINFP, ZNF850, ACBD7, LRRC57, RP11-113I24.1, ZNF891, ZNF713, TRIM41, PPM1N, RP5-1000K24.2, GPR85, CHST6, KLRD1,
CFAP221, ZNF665, TMEM192, ZNF674, C2orf81, DCUN1D3, ATXN3, ZNF483, RP11-169L17.3, ZNF280B, KIR3DX1, RASEF, NANOG, SLC3A1, RP11-307A17.2, ZBTB25, PPIL6, TTC39C, TSPAN10, HYKK, DPY19L2P2, MS4A10, PPP5D1P, FAM76A, C5AR2,
GSTT4, HIF3A, AP4S1, CDKL5, ABHD1, GALR1, LRRC36, XPNPEP3, ASB3, ZNF546, RP11-10O17.1, NMNAT1, UBTFL9, MYOG, SYT14, SULT1A1, ALG11, SENP2, CYP3A5, DAPK2, OLA1P3, ZNF154, PLCXD1, DRAXIN, RP11-111M22.2,
RILPL2, CSPG4P12, CNKSR2, IDO2, TNFRSF13C, FAM153B, SLC4A5, SCLY, GABBR2, ACOT11, ZNF556, WNT3, GABPB2, MRO, CCDC125, TOGARAM2, TMEM236, ZNF829, RP11-308D16.2, TCEANC2, DNAL1, RP11-74M13.4, CRPPA, TMEM212, RAD51D,
IGHVII-30-43, METTL2B, GTF2IRD2, RPGRIP1, CELF5, LRRC2, NPFFR1, SULT1B1, MAS1, DISP2, LRRTM4, WDR31, PKD1L2, MTRFR, SLFN12L, ARHGAP22, ZNF670-ZNF695, TCF21, ATP6V0A2, HERC2P8, SLC16A10, GSG1, TCF23, CRYBB2P1, NIFKP4,
KPNA5, WDPCP, DAW1, C2orf92, L2HGDH, GRM3, RP11-2I17.1, IYD, ELAVL3, AC008072.1, TIAL1, INO80C, HERC2P5, DACT3, RNF125, FGF13, KLHL33, ST8SIA1, FEM1A, CCDC30, RAB2B, GNRHR2, ASPA, ZNF766, ZNF611,
MPLKIP, SRGAP2B, MED9, SCAI, NIBAN3, FAM241A, GTF2IP7, ORC4, SLC25A16, CA5B, CACNB4, CHRNA7, PCDHA4, DNAH9, PARP15, TOX4, FTO, AC156455.2, IZUMO1, MINAR2, CFAP92, CNKSR3, ARL10, KCTD19, ASTN2,
EMX2, TRIM38, RP11-124D2.7, ZNF519, SEC14L6, NOS1, CSF2RA, KLLN, PSPN, GADL1, STK33, AL023806.1, OR7D2, SLC27A5, HYAL4, HAP1, PATE4, TCAF2, SLC6A20, ZNF562, ZNF549, ZNF774, EYS, KCNMB1, MEIOC,
ATP6AP1L, ATP10B, GEMIN6, REXO1L1P, NKAP, SIGLEC8, DZANK1, ZNF100, ZNF677, LLNLF-187D8.1, MORC4, CDH7, ZNF765, BLOC1S6, XKR4, SLC26A8, TLCD2, ZNF225, OPRD1, MYLK3, MOGAT3, RNFT2, HLA-DQA1, CCDC122, ST3GAL2,
ZNF286B, STXBP4, PDE11A, GPR82, RP11-153M7.3, DDX25, ZNF99, ODF2L, SMIM31, CTCFL, KIF6, SLC36A2, HELB, ABCC9, RP11-43P5.1, LINC02898, ZNF844, SHISA9, ORAI2, CYSLTR1, CCNB3P1, SNX29P2, SCN3B, ATP9B, AICDA
